Organism: Homo sapiens
Source: Harmonizome dataset HMDB Metabolites of Enzymes
Set type: metabolite
Association: protein-metabolite associations by manual literature curation
Measurement: association by literature curation

Genes (34):
APOA1 APOA4 APOA5 APOB APOC3 APOE CD36 CEL CES1 CETP CPT1A CPT1B CPT2 DGAT1 DGAT2 LIPA LIPC LIPE LIPF LIPG LPL MGLL MOGAT1 MOGAT2 MOGAT3
MTTP P4HB PLB1 PNLIP PNLIPRP1 PNLIPRP2 PNPLA3 PNPLA4 SLC27A1

Gene set: TG(20:3(5Z,8Z,11Z)/20:2n6/18:3(6Z,9Z,12Z))
Link: http://www.hmdb.ca/metabolites/HMDB51179
